peroxisome biogenesis disorder 7A
Danio rerio, Alliance of Genome Resources disease annotations

A Zellweger syndrome that has material basis in homozygous or compound heterozygous mutation in the PEX26 gene on chromosome 22q11.

Identifier: DOID:0080482
Synonyms: PBD7A; peroxisome biogenesis disorder 7A (Zellweger)
Parent terms: is a peroxisomal biogenesis disorder; is a Zellweger syndrome
Evidence codes: IEA electronic annotation

Associated genes (1):
- pex26 (peroxisomal biogenesis factor 26): implicated via orthology, IEA based on PEX26 (Hsa)
